Phenotype: Phenylpyruvic acidemia
Species: Homo sapiens
Database: Human Phenotype Ontology gene annotations
Identifier: HP:0004920
Parent terms: is a Acidemia

Genes with this phenotype in their diseases (1):
- PAH (phenylalanine hydroxylase): phenylketonuria (OMIM:261600)
